Organism: Homo sapiens
Source: Enrichr library Virus-Host PPI P-HIPSTer 2020
Set type: human proteins that interact, or are predicted to interact, with a virus or viral protein
Resource: http://phipster.org/

Genes (92):
AMBP ANXA11 AP2A1 APLP2 APP ARRB2 ASAP1 ATM B2M BAG3 BIRC2 BRCA1 CALM1 CD244 CD8B CDK2 CDKN2A COL28A1 COL6A3 COL7A1 CSNK2A1 CTLA4 CTNNB1 CUL1 CUL3
DNMBP EGFR EP300 EPPIN ESR1 EZR FN1 GPA33 GRB2 GRIN3A H3-3A HSP90AA1 HSP90AB1 HSPA4 HSPA5 HSPA8 IGSF8 IGSF9 ILK ING2 ING4 ITGA4 MSN NCK1 NFKB1
NPM1 PAICS PAPLN PSME2 PSME3 RAD23B RB1 RBL1 RBL2 RNF31 SFN SMAD3 SPINT1 SPINT2 SPINT3 SPINT4 SQSTM1 SRC STAT1 STAT3 SUMO2 TERF1 TERF2 TFPI TFPI2
TP53 TRGV3 TRIM28 UBC UBD VCAM1 VCP WFDC8 WFIKKN1 WFIKKN2 XIAP YWHAB YWHAE YWHAG YWHAH YWHAQ YWHAZ

Gene list: Saint Louis encephalitis virus full_polyprotein 1..3430
